Phenotype: calcium signaling in spermatheca variant
Species: Caenorhabditis elegans
Database: WormBase phenotype annotations
Description: Any variation in the series of molecular signals in which the spermatheca uses calcium ions to convert an extracellular signal into a response, compared to control.
Identifier: WBPhenotype:0002538
Parent terms: is a spermatheca physiology variant; is a calcium mediated signaling variant

Genes whose perturbation gives this phenotype (1):
- spv-1 (F-BAR domain-containing protein;Spermathecal Physiology Variant): (allele) WBPaper00056137
